Set: MP_ABNORMAL_MACROPHAGE_CYTOKINE_PRODUCTION
Species: Mus musculus
Database: MSigDB 2026.2.Mm, Mammalian Phenotype Ontology
Description: any anomaly in the appearance of macrophage-derived cytokine(s) due to biosynthesis or secretion following a cellular stimulus, resulting in a change to its intracellular or extracellular levels
Exact source: MP:0011072

Members (31):
Abhd16a Atg16l1 Btbd8 Ccr6 Clec4f Cln3 Cuedc2 Ddx46 Dusp11 Fos Il17b Il1r2 Map3k8 Mcam Nfil3 Nlrp1a Nlrp3 Peli3 Rc3h2 Setd4 Snx8 Ticam1 Tlr2 Tlr3 Tlr4
Tnf Trim35 Trim8 Xaf1 Yod1 Znfx1
